Pauci-Immune Glomerulonephritis Associated With Granulomatosis With Polyangiitis
Homo sapiens, Harmonizome dataset DisGeNET Gene-Disease Associations

Link: https://www.disgenet.org/browser/0/1/0/C4050407
Set type: disease
Association: gene-disease associations curated from genetic association studies
Measurement: genetic association by data aggregation from genome-wide association and other genetic association studies

Genes (69):
ACE, ACR, AGT, BPI, CCR5, CD226, CD28, CDK6, CEL, CIITA, CRP, CTLA4, DEFB1, DEFB104A, DEFB104B, DEFB4A, DEFB4B, DPP4, ELANE, FCGR3A, FCGR3B, FLNB, GBA3, HLA-A, HLA-DPB1,
HLA-DRB1, IFNG, IL10, IL1B, IL2, IL4, IRF5, KRT20, KRT3, LEPR, MDM2, MIP, MMP2, MMP8, MPO, MS4A1, NBN, NME1, NOD2, NXF1, PARP9, PDCD1, PRTN3, PTPN22, RBM45,
RING1, RXRB, S100A7, SEC14L2, SERPINA1, SERPINA5, SERPINA6, SLC27A5, TGFB1, TGFB2, TIMP1, TIMP3, TLR4, TNF, TNFAIP3, TP53, TST, USO1, XCL1
